Organism: Homo sapiens
Source: Harmonizome dataset PFOCR Pathway Figure Associations 2024
Set type: pathway
Association: protein-pathway associations extracted from figures in published literature
Measurement: association by literature curation

Genes (31):
DOK4, EPHB2, MARCHF8, IL1RAP, NR4A1, MX1, RIN1, ISG15, LGALS3, TGFA, OAS3, ERBB2, H1-4, MCM2, SNCA, CCL2, ID1, H2BC9, JUP, SIGLEC10, H1-1, H2BC3, CDK1, LGALS3BP, EPHA2,
H4C1, BSG, CALD1, CCNA2, PTK6, PDGFRB

Gene set: PMC10487928__F4
Gamma interactome of the top 20 most connected differentially expressed genes (DEGs), defense response to virus genes, angiogenesis genes, adaptive and innate immune genes, and SARS-CoV-2 proteins (Pathway Figure Optical Character Recognition, )
Study: PMC10487928
Link: https://pfocr.wikipathways.org/figures/PMC10487928__F4.html
